GO term: ubiquitin-dependent protein catabolic process via the N-end rule pathway
Species: Nakaseomyces glabratus CBS 138
Database: Gene Ontology annotations
Description: The chemical reactions and pathways resulting in the breakdown of a protein or peptide covalently tagged with ubiquitin, via the N-end rule pathway. In the N-end rule pathway, destabilizing N-terminal residues (N-degrons) in substrates are recognized by E3 ligases (N-recognins), whereupon the substrates are linked to ubiquitin and then delivered to the proteasome for degradation.
Identifier: GO:0071596
Synonyms: ubiquitin-dependent protein breakdown via the N-end rule pathway; ubiquitin-dependent protein catabolism via the N-end rule pathway; ubiquitin-dependent protein degradation via the N-end rule pathway
Parent terms: is a proteasome-mediated ubiquitin-dependent protein catabolic process
Aspect: biological process
Evidence codes: IEA electronic annotation

Genes annotated directly (1):
- CAGL0D03344g: acts upstream of or within, IEA
